12925741-Figure9
Homo sapiens, Harmonizome dataset GeneSigDB Published Gene Signatures

Study: PMID:12925741
Link: http://genesigdb.org/genesigdb/signaturedetail.jsp?signatureId=12925741-Figure9
Set type: PubMedID
Association: gene-PubMedID associations by PubMedID of publication reporting gene signature
Measurement: association by data aggregation

Genes (64):
ABCC5, AIP, ALDH5A1, ALOX5, ALOX5AP, ARHGDIB, ARHGEF6, ARHGEF7, ATP1A3, ATP2A2, BCL6, BMP7, CCNG2, CD22, CD72, CD79A, CEBPG, DCK, DGKD, DNMT1, EIF2S2, ELF1, GALE, GARRE1, GSTP1,
HLA-DOB, HLCS, IGHM, IL4R, IRAG2, ITGB2, LIG1, LIG4, LTBP1, MAP4K2, MAPRE2, NAB2, NCOA3, NUP88, OSBPL10, PCM1, PDCD2, PDCD4, PLCG2, PLEK, POLA2, POLH, PRKAR2B, PTPRC, RB1,
RBL1, RFC1, SCP2, SEC14L1, STX7, SYK, TAL1, TANK, TCEA1, TCL1A, TCN1, UCP3, UVRAG, WEE1
